regulation of apoptotic process
Caenorhabditis elegans, Gene Ontology annotations

Any process that modulates the occurrence or rate of cell death by apoptotic process.

Identifier: GO:0042981
Parent terms: is a regulation of programmed cell death
Regulates: regulates apoptotic process
Child terms with annotated genes: positive regulation of apoptotic process (38); negative regulation of apoptotic process (54); regulation of neuron apoptotic process (7); regulation of apoptosis involved in tissue homeostasis (1); regulation of apoptotic process involved in development (17); regulation of apoptotic signaling pathway (17)
Aspect: biological process
Evidence codes: IBA biological aspect of ancestor; IEA electronic annotation; IMP mutant phenotype; ISS sequence or structural similarity; NAS non-traceable author statement

Genes annotated directly (6):
- abcf-3 (ABC transporter domain-containing protein): involved in, IMP PMID:25101958
- cmd-1 (Calmodulin;EF-hand domain-containing protein): involved in, IMP PMID:14703012
- dpl-1 (Transcription factor dpl-1): involved in, NAS PMID:17881492
- efl-2 (Transcription factor efl-2): involved in, NAS PMID:17881492
- gcn-1 (TOG domain-containing protein): involved in, IMP PMID:25101958
- tomm-70 (Mitochondrial import receptor subunit tomm-70): involved in, ISS

Genes annotated directly: involved in, IBA (35):
aex-3, B0205.1, B0205.9, B0212.3, C16A11.3, C16A11.4, C17C3.15, C49C3.8, CD4.8, csp-1, F28H6.4, H05C05.2, H12I13.1, M57.1, ogr-2, pink-1, R05D7.2, set-24, set-5, T22F3.2, T28A8.3, T28A8.4, T28A8.5, T28A8.6, Y14H12B.2,
Y45F10C.1, Y57A10A.2, Y57A10A.4, Y57A10A.5, Y57A10A.8, Y73B3B.1, Y97E10AR.3, Y97E10AR.4, ZK402.1, ZK402.5

Genes annotated directly: involved in, IEA (7):
- ape-1 (Apoptotic enhancer 1 protein)
- caap-1 (Cactin_mid domain-containing protein)
- cccp-1 (CARD domain-containing protein)
- ced-3 (Cell death protein 3 subunit p17)
- ced-4 (Cell death protein 4)
- ced-9 (Apoptosis regulator ced-9)
- trf-1 (TNF Receptor Associated Factor (TRAF) homolog)

Complexes and other annotated entities (1):
- E2F2-DP1 transcription factor complex: involved in, NAS PMID:17881492

Further genes annotated to more specific terms (80):
abl-1 akt-1 akt-2 ant-1.1 arf-1 bir-1 bir-2 blmp-1 C44B11.1 cbp-1 ced-1 ced-13 ced-6 ced-7 ceh-30 ceh-34 cgh-1 cpl-1 csp-2 csp-3 cst-1 cst-2 cul-1 dad-1 daf-16
dapk-1 dct-1 djr-1.1 djr-1.2 dre-1 egl-1 eif-3.K eya-1 F13G3.10 fsn-1 gck-1 hif-1 him-6 icd-1 let-23 lmtr-5 lrk-1 mac-1 mina-1 natc-1 nck-1 ned-8 npp-14 pag-3 pal-1
pig-1 pmk-1 prk-1 prk-2 rad-51 rbx-1 rpm-1 rps-3 sav-1 sek-1 skr-1 skr-7 sptf-3 strd-1 tag-120 tct-1 tfg-1 toe-2 tor-2 tra-1 tyr-2 ubc-17 unc-3 uri-1 vha-12
vps-41 wts-1 xbx-6 Y42H9AR.2 Y77E11A.12
